Organism: Sus scrofa
Source: Gene Ontology annotations
Aspect: molecular function
Evidence codes: IBA biological aspect of ancestor; IEA electronic annotation

Genes annotated directly (5):
- LOC100623616 (arylacetamide deacetylase): enables, IEA
- CEL (carboxyl ester lipase): enables, IEA
- ABHD2 (abhydrolase domain containing 2, acylglycerol lipase): enables, IEA; IBA
- ABHD3 (abhydrolase domain containing 3, phospholipase): enables, IBA
- ABHD1 (abhydrolase domain containing 1): enables, IBA

Further genes annotated to more specific terms (1):
- SIAE

GO term: acetylesterase activity
Catalysis of the reaction: an acetic ester + H2O = an alcohol + acetate.
Identifier: GO:0008126
Parent terms: is a short-chain carboxylesterase activity
Child terms with annotated genes: sialate O-acetylesterase activity (1)
